Gene-disease associations from all sources, text mining included, DisGeNET
Organism: Homo sapiens
Each line gives the genes, then the name.

AUTS2 -> Autism spectrum disorder due to AUTS2 deficiency
VAMP2, TSHR, CEP128 -> Autistic features
WDR93 -> Autistic spectrum disorder with isolated skills
SPTLC2, ATL1 -> Autoamputation
RAB7A, SPTLC1 -> Autoamputation of foot
MCAM, EOMES, AMPH, IL33 -> Autoimmune Diseases of the Nervous System
CTLA4, ENO1, GH1, TBX19, CD274 -> Autoimmune Hypophysitis
FAS, FASLG, CASP8, NRAS -> Autoimmune Lymphoproliferative Syndrome Type 1, Autosomal Dominant
FAS, FASLG, FASN -> Autoimmune Lymphoproliferative Syndrome, Type IA
FASLG -> Autoimmune Lymphoproliferative Syndrome, Type IB
CASP10 -> Autoimmune Lymphoproliferative Syndrome, Type IIA
AIRE -> Autoimmune Polyendocrinopathy Syndrome, Type I, Autosomal Dominant
AIRE, POU1F1, SLC20A1, STAT1, NUDT10 -> Autoimmune Polyglandular Syndrome
HLA-DOA, CIITA -> Autoimmune adrenal insufficiency
TLR9 -> Autoimmune anaemia
CSF2RA, CSF2RB, CTLA4, OAS1, FADD -> Autoimmune antibody positivity
BTK -> Autoimmune aplastic anaemia
IL18 -> Autoimmune connective tissue disorder
TNFRSF6B, IGAN1 -> Autoimmune crescentic glomerulonephritis
IGLON5, ADCY5 -> Autoimmune encephalopathy with parasomnia and obstructive sleep apnea
CTLA4, TYR -> Autoimmune endocrine disease
FOXP3, USH1C, IL2RA, IL17A -> Autoimmune enteropathy
CYP19A1 -> Autoimmune hemophilia
ACTB, HLA-DRB1, IL4, ICOS, TBX21 -> Autoimmune hepatitis type 1
AIRE, CASR, NUDT11 -> Autoimmune hypoparathyroidism
COCH, IL1B, MMP9, TIMP1 -> Autoimmune inner ear disease
LGI1, CNTNAP2, GAD2 -> Autoimmune limbic encephalitis
CSF2, BCL2, RUNX1 -> Autoimmune lung disease
HMGCR, HLA-DRB1, SMUG1, RBM45 -> Autoimmune myopathy
ESR1, TNFSF13B -> Autoimmune nephritis
IL10, DPYSL5 -> Autoimmune neuropathy
COCH -> Autoimmune sensorineural hearing loss
ADAMTS13 -> Autoimmune thrombotic thrombocytopenic purpura
HT, TPO, FMR1, HLA-DQA1 -> Autoimmune thyroid disorder
CD63, FCER2 -> Autoimmune urticaria
IFNG, IL10 -> Autologous graft versus host disease
B2M, LMNB1, USP7, POLR3A, COQ2 -> Autonomic bladder dysfunction
LMNB1, COQ2 -> Autonomic erectile dysfunction
PARM1 -> Autonomic hyperreflexia of bladder
TSHR -> Autonomous thyroid function
